Organism: Homo sapiens
Source: Harmonizome
Gene-disease associations sourced from curated repositories, GWAS catalogues, animal models and the scientific literature

## Abnormal Cartilage Collagen
Abnormal morphology of collagen fibers in cartilage. In cartilage, collagen II, actually a collagen II:IX:XI heterofibril, is by far the most important type of collagen. A number of abnormalities may be appreciated by electron micrography or biochemical investigations, including sparse collagen fibers in the cartilage matrix. (Human Phenotype Ontology, HP_0008271)
Genes: COL2A1

## Congenital Dysplasia
Genes: COL2A1, SHOX2

## Hepatic Lipase Deficiency (Disorder)
Genes: APOB, CETP, HMGCL, LDLR, LIPC

## Rebound Hypertension
Genes: GRK2

## Symmetric Spinal Nerve Root Neurofibromas
Multiple neurofibromas of the spinal nerve roots with a symmetric distribution. (Human Phenotype Ontology, HP_0006851)
Genes: NF1

## Tail-Biting
Genes: IL1A

## Adolescent Antisocial Behaviour
Genes: MAOA, OXTR, SLC6A4

## Multiple Biliary Hamartomas
Genes: CDKN2A, PKHD1, TP53

## Waldenstrom'S Disease
Genes: EPO, IBTK

## D-2-Hydroxyglutaric Aciduria
An 2-hydroxyglutaric aciduria that involves developmental delay, seizures, weak muscle tone (hypotonia), and abnormalities in the largest part of the brain (the cerebrum), which controls many important functions such as muscle movement, speech, vision, thinking, emotion, and memory. (Human Disease Ontology, DOID_0050575)
Genes: D2HGDH, EPHA3, GCDH, IDH1, IDH2, L2HGDH

## Colon Adenocarcinoma
A colon carcinoma that derives_from epithelial cells of glandular origin. (Human Disease Ontology, DOID_234)
Genes: AAMP, ABCA5, ABCB1, HOXB9, SATB2

## Stuve-Wiedemann Dysplasia
Genes: LIFR

## Chronic Bacterial Prostatitis
Genes: IL10

## Hyperekplexia
Genes: ATAD1, GLRA1, GLRB, SLC6A5

## Infection Induced Asthma
Genes: HRH4

## Winchester Syndrome (Disorder)
Genes: MMP14, MMP2

## Mild Bronchopulmonary Dysplasia
Genes: ACE, HLA-A, HLA-DRB1, PCNA, RBM45

## Mitochondrial Cytopathy
Genes: POLG, SOD1, TK2

## T-Lymphocytopenia, Idiopathic Cd4-Positive
Genes: BCL6, IFIH1, UNC119

## Desmoplastic Neurotropic Melanoma
Genes: NF1

## Basilar Artery Thrombosis
Genes: CSF2, F2, KNG1, LAMC2

## Necrotizing Funisitis
Genes: CSF3

## Adjustment Sleep Disorder
Genes: RAI1

## Chronic Hepatitis Due To Cryptosporidium Infection
Genes: CIITA, IL21R, RFX5, RFXANK, RFXAP

## Igg Deficiency Disorder
Genes: BTK, HFE, HLA-A, IL4, MBL2, XIAP

## Trilateral Retinoblastoma
A retinoblastoma that refers to bilateral retinoblastoma associated with an intracranial primitive neuroectodermal tumor located_in the pineal or suprasellar region. (Human Disease Ontology, DOID_4647)
Genes: MYCN, RB1, STK11

## Sebaceous Gland Tumors
Genes: MRC1, MSH2

## Lacrimal Duct Aplasia
A congenital defect resulting in absence of the lacrimal duct. (Human Phenotype Ontology, HP_0007925)
Genes: FRAS1, FREM2, GRIP1

## Bpes
Genes: FOXL2, HNF1B

## Carotid Paraganglioma
Genes: SDHD


Collection: DisGeNET Gene-Disease Associations
